Organism: Homo sapiens
Source: miEAA, GO Annotations indirect mature

microRNAs (1):
- hsa-miR-193b-3p

microRNA set: regulation of neutrophil migration (GO:1902622)
